# decreased primordial ovarian follicle number

Organism: Mus musculus
Source: Mouse Genome Informatics, Mammalian Phenotype annotations of single-gene genotypes

fewer than normal numbers of the ovarian follicle that is indiscernible to the naked eye and develops into to primary, secondary, and finally mature vesicular follicles

Genes whose perturbation gives this phenotype (34):
- Gmnc (geminin coiled-coil domain containing): Gmnc<tm1.1Strc>/Gmnc<tm1.1Strc> PMID:26933123
- Lhx8 (LIM homeobox protein 8): Lhx8<tm1Lmgd>/Lhx8<tm1Lmgd> PMID:18509161
- Amh (anti-Mullerian hormone): Amh<tm1Bhr>/Amh<tm1Bhr> PMID:10579345
- Rspo1 (R-spondin 1): Rspo1<tm1Mcch>/Rspo1<tm1Mcch> PMID:24036309
- Kit (Kit proto-oncogene receptor tyrosine kinase): Kit<tm1Alf>/Kit<+> PMID:11226047
- Crybb2 (crystallin, beta B2): Crybb2<tm1Itl>/Crybb2<tm1Itl> PMID:25245288
- Gclm (glutamate-cysteine ligase, modifier subunit): Gclm<tm1Tjka>/Gclm<tm1Tjka> PMID:26083875
- Nfe2l2 (nuclear factor, erythroid derived 2, like 2): Nfe2l2<tm1Ywk>/Nfe2l2<tm1Ywk> PMID:26247513
- Tm9sf5 (transmembrane 9 superfamily member 5): Tm9sf5<em1Dzha>/Tm9sf5<em1Dzha> PMID:34635817
- Bmi1 (Bmi1 proto-oncogene, polycomb ring finger): Bmi1<tm1Brn>/Bmi1<tm1Brn> PMID:30906217
- Nemp1 (nuclear envelope integral membrane protein 1): Nemp1<em1Hmc>/Nemp1<em1Hmc> PMID:32923640
- Hsf2bp (heat shock transcription factor 2 binding protein): Hsf2bp<em1Amp>/Hsf2bp<em1Amp> PMID:32845237
- Tmco1 (transmembrane and coiled-coil domains 1): Tmco1<tm1Tsta>/Tmco1<tm1Tsta> PMID:29467381
- Fancf (Fanconi anemia, complementation group F): Fancf<tm1Nki>/Fancf<tm1Nki> PMID:21915857
- Mei4 (meiotic double-stranded break formation protein 4): Mei4<tm1Bdm>/Mei4<tm1Bdm> PMID:20551173
- Scaper (S phase cyclin A-associated protein in the ER): Scaper<tm1a(EUCOMM)Hmgu>/Scaper<tm1a(EUCOMM)Hmgu> PMID:32510560
- Spo11 (SPO11 initiator of meiotic double stranded breaks): Spo11<tm1Mjn>/Spo11<tm1Mjn> PMID:11106739
- Taf4b (TATA-box binding protein associated factor 4b): Taf4b<tm1Rtj>/Taf4b<tm1Rtj> PMID:17207475
- Trp73 (transformation related protein 73): Trp73<tm1Mak>/Trp73<tm1Mak> PMID:18805989
- Bcl2l1 (BCL2-like 1): Bcl2l1<tm1Mam>/Bcl2l1<tm1Mam> PMID:10894153
- Lin28a (lin-28 homolog A): Lin28a<tm1Egm>/Lin28a<tm1Egm> PMID:23378032
- Esr1 (estrogen receptor 1 (alpha)): Esr1<tm3.1Ksk>/Esr1<tm3.1Ksk> PMID:21873215; Esr1<tm1.1Ics>/Esr1<tm1.1Ics> PMID:24371309
- Smpd3 (sphingomyelin phosphodiesterase 3, neutral): Smpd3<tm1Wst>/Smpd3<tm1Wst> PMID:15764706
- Mirc5: Mirc5<tm1Jae>/Mirc5<tm1Jae> PMID:21844366
- Mcm9 (minichromosome maintenance 9 homologous recombination repair factor): Mcm9<Gt(XG743)Byg>/Mcm9<Gt(XG743)Byg> PMID:21987787
- Rec114 (REC114 meiotic recombination protein): Rec114<tm1(KOMP)Wtsi>/Rec114<tm1(KOMP)Wtsi> PMID:30569039; Rec114<tm1.2(KOMP)Wtsi>/Rec114<tm1.2(KOMP)Wtsi> PMID:30569039
- Rnf111 (ring finger protein 111): Rnf111<em1Fzh>/Rnf111<+> PMID:38874713; Rnf111<em2Fzh>/Rnf111<+> PMID:38874713
- Ankrd31 (ankyrin repeat domain 31): Ankrd31<em1Sky>/Ankrd31<em1Sky> PMID:31003867
- Safb (scaffold attachment factor B): Safb<tm1So>/Safb<tm1So> PMID:15798188
- Zc3hc1 (zinc finger, C3HC type 1): Zc3hc1<tm1.2Jduy>/Zc3hc1<tm1.2Jduy> PMID:22696294
- Sycp2l (synaptonemal complex protein 2-like): Sycp2l<tm1Jw>/Sycp2l<tm1Jw> PMID:26362258
- Ezhip (EZH inhibitory protein): Ezhip<em1Marg>/Ezhip<em1Marg> PMID:31451685
- Top6bl (TOP6B like initiator of meiotic double strand breaks): Top6bl<em1Arte>/Top6bl<em2Arte> PMID:26917764; Top6bl<em2Arte>/Top6bl<em2Arte> PMID:26917764
- Cpeb3 (cytoplasmic polyadenylation element binding protein 3): Cpeb3<em1Gaoxu>/Cpeb3<em1Gaoxu> PMID:34930897

Further genes annotated to more specific terms (7):
Adrm1, Cdk2, Elavl2, Figla, Foxl2, Rad21l, Tex12

Identifier: MP:0011121
Synonyms: reduced primordial ovarian follicle number
Parent terms: is a abnormal primordial ovarian follicle number
Child terms with annotated genes: absent primordial ovarian follicles (8)
